abnormal prenatal body size
Mus musculus, Mouse Genome Informatics, Mammalian Phenotype annotations of single-gene genotypes

anomaly in the average body weight, height and/or length of an organism compared to controls at anytime prior to birth

Identifier: MP:0010866
Parent terms: is a abnormal prenatal growth/weight/body size
Child terms with annotated genes: abnormal embryo size (962); abnormal fetal size (239)
Further genes annotated only to more specific terms: 1126

Genes whose perturbation gives this phenotype (1):
- Fubp1 (far upstream element (FUSE) binding protein 1): Fubp1<tm1.1Dlev>/Fubp1<tm1.1Dlev> PMID:26774856
